Compound: PD227860
Species: Homo sapiens
Database: Probes & Drugs

Targets (11):
- CYP1A2 (cytochrome P450 family 1 subfamily A member 2): biochemical pActivity 5.7
- CYP2C19 (cytochrome P450 family 2 subfamily C member 19): biochemical pActivity 4.6
- FTL (ferritin light chain): biochemical pActivity 4.5
- IMPA1 (inositol monophosphatase 1): biochemical pActivity 4.7
- KDM4E (lysine demethylase 4E): biochemical pActivity 4.4
- MAPK1 (mitogen-activated protein kinase 1): biochemical pActivity 5.35
- MAPT (microtubule associated protein tau): biochemical pActivity 4.85
- NPC1 (NPC intracellular cholesterol transporter 1): biochemical pActivity 5.75
- RAB9A (RAB9A, member RAS oncogene family): biochemical pActivity 5.5
- TGR: biochemical pActivity 4.3
- TP53 (tumor protein p53): biochemical pActivity 5.8
